Organism: Homo sapiens
Source: Harmonizome dataset GO Molecular Function Annotations 2023
Set type: molecular function
Association: gene-molecular function associations from curated gene annotations
Measurement: association by literature curation

Genes (9):
SLC36A3, SLC1A4, SLC7A8, SLC38A3, SLC36A4, SLC36A1, SLC36A2, SFXN1, SLC3A2

Gene set: L-alanine transmembrane transporter activity
Catalysis of the transfer of L-alanine from one side of a membrane to the other. L-alanine is the L-enantiomer of 2-aminopropanoic acid. (Gene Ontology, GO_0015180)
Link: http://amigo.geneontology.org/amigo/term/GO:0015180
